Organism: Dictyostelium discoideum
Source: Gene Ontology annotations
Aspect: cellular component
Evidence codes: IBA biological aspect of ancestor; IEA electronic annotation

Genes annotated directly (3):
- DDB_G0284507 (hypothetical protein): part of, IBA
- DDB_G0285287 (hypothetical protein): part of, IBA
- xrcc2 (AAA ATPase domain-containing protein): part of, IEA; IBA

GO term: Rad51B-Rad51C-Rad51D-XRCC2 complex
A DNA recombinase mediator complex that contains the Rad51 paralogs RAD51B, RAD51C, RAD51D, and XRCC2, or orthologs thereof.
Identifier: GO:0033063
Synonyms: BCDX2 complex
Parent terms: is a DNA recombinase mediator complex; is a nuclear protein-containing complex
